Organism: Homo sapiens
Source: ChEA3 tissue library, fibroblast
Content: genes co-expressed with the factor in samples of this tissue

Co-expressed genes (300):
FEM1B, PANK3, RORA, MED13, MIB1, RALGAPA1, RMND5A, ZDBF2, JMY, ARHGAP5, RLF, KDM7A, SP8, MATR3, MIA3, DDX17, LRBA, SNX10, NCOA2, RANBP2, PHF3, WDFY3, KMT5B, ZNF24, BIRC6,
KDM5B, ARL5B, AFF4, DMXL1, UBR5, DICER1, ROBO1, MIER3, RLIM, BDP1, SETX, MGA, BRWD1, BLTP1, CHD6, HIPK1, SPG11, ATP8A1, YTHDC1, SLAIN1, FOXB2, KIF1B, TET2, HIPK3, CTNNB1,
ZIC5, XPR1, BTAF1, EIF4B, TCF20, SF3B1, PNRC1, ATF7IP, YTHDC2, DDX6, SEPTIN3, LONRF3, RPRD1A, HERC1, RP11-777B9.5, SPTBN1, FAM199X, GRK3, CLASP2, SESN3, GOLGA2P7, RNF169, CELF1, NRSN1, CSTF2T,
HMX1, ZNF711, HECTD1, PPM1L, SYNE1, DIPK1B, PLCL1, RC3H2, SIAH1, ZC3H11A, RB1CC1, RBM15, CAMSAP1, KMT2C, UBN2, FBXO21, FBXW7, ADAMTS20, AGTPBP1, ANK2, LATS1, GTPBP1, NRXN2, ARHGAP42, PUM1,
HELZ, KLHL15, STRN, AFDN, CEP350, NSD1, ZBTB34, VPS13C, DENND11, TMED8, BRAF, SP3, DCLK1, TAOK1, RP1-130L23.1, APPL1, ALMS1, PNMA8A, CDR1, SMARCA5, GPD1L, HPCAL4, PLEKHA8, PCNX1, EPC2,
MGAT4A, EGLN1, MEX3C, USP9X, RRAGD, CHML, SP4, HECTD4, PCDHAC1, RAP2A, NKX2-4, ARHGEF12, CHD8, SMCHD1, TOP2B, CERS6, ZBTB37, SERTM1, PGAP1, ITPR1, ZNF608, BMF, ZNF805, ONECUT2, TSC22D3,
CREB5, NCKAP1, NUFIP2, CDS1, SCAF8, KLHL24, IGLC1, ADCY1, UTRN, TLE1, DYRK2, DYRK1A, SMG1P3, DOCK3, KCNJ4, EPB41, TRIB2, FGF11, KIF5C, CRKL, SP1, ADGRL1, PDE4D, SLC34A3, KIF1A,
KLF12, DIP2B, NRARP, APC, DTX1, NUP133, TNKS, AKAP17A, HAPLN2, FOXO1, MERTK, FAM53B, CTLA4, CROCC2, ZNF460, CXXC4, CAND1, CEP85L, TRIM2, IMPDH1P4, CLPX, GABRB2, PKNOX2, YY1, TRPS1,
HOMER1, PODXL2, OR11H6, ASH1L, VPS13D, EEF2, RP1-37N7.5, CEP120, BRSK1, IGLV4-69, PRR14L, OR2L6P, GCG, LONRF2, ATM, RP4-560B9.5, IGKV1D-43, INS, RP11-1H8.6, OR52E1, ARL2BPP3, MTCO1P35, NBAS, RP11-498M14.1, OR2A4,
PLCG2, CSRNP3, KIDINS220, TMEM65, TNRC6B, HIVEP2, DCP2, ATP5F1AP7, IGHV3-33, ZMYM4, FAT3, ATF4, UBXN7, ANKRD17, XPO6P1, CPE, SKOR2, CDK13, HNRNPU, PPFIA2, ATF3, FOXK1, JMJD1C, JUN, ZNF322,
HEY1, FOLH1, ENHO, GKN2, HIC2, KBTBD11, SBF2, TRIM9, AC002310.10, SECISBP2L, CRY2, IGSF3, SNAP91, ADAM22, GUCY1A2, IGF1, PPP4R2, GASK1B, AC009263.2, HUWE1, SCN4A, COL25A1, RP11-552E4.3, MBTD1, ZNF609,
MYCBP2, AC127070.1, SNX13, FBXL21P, MCC, PDE4DIP, NAP1L2, BRSK2, CHST11, VWA8P1, NCOA1, TIAM1, RP5-837J1.1, PPFIA3, FAT4, TULP4, ZNF274, PPM1E, ZNF776, AP000769.1, HOOK1, TPR, KLHL11, MTURN, CDK12

Transcription factor: ZBTB10 (zinc finger and BTB domain containing 10)
